Cell type: Myeloid cell, Malignant pleural effusion
Species: Homo sapiens
Database: CellMarker 2.0
Cell Ontology: CL:0000763
Papers: Single-cell analysis of diverse immune phenotypes in malignant pleural effusion. Nature communications 2021 (PMID 34795282)
Tissue: Malignant pleural effusion
Condition: normal

Marker genes (5):
- CD14 (CD14 molecule): experiment (PMID 34795282)
- CD163 (CD163 molecule): experiment (PMID 34795282)
- CSF1R (colony stimulating factor 1 receptor): experiment (PMID 34795282)
- FCGR3A (Fc gamma receptor IIIa): experiment (PMID 34795282)
- LYZ (lysozyme): experiment (PMID 34795282)
